# brain infarction

Organism: Saccharomyces cerevisiae S288C
Source: Alliance of Genome Resources disease annotations
Evidence codes: IEA electronic annotation

A cerebrovascular disease that is characterized by tissue necrosis located in the brain, resulting from inadequate blood flow through the brain.

Associated genes (12):
- ALD2 (aldehyde dehydrogenase (NAD(+)) ALD2): implicated via orthology, IEA based on ALDH2 (Hsa)
- ALD6 (aldehyde dehydrogenase (NADP(+)) ALD6): implicated via orthology, IEA based on ALDH2 (Hsa)
- ADO1 (adenosine kinase): implicated via orthology, IEA based on Adk (Rno)
- ALD4 (aldehyde dehydrogenase (NADP(+)) ALD4): implicated via orthology, IEA based on ALDH2 (Hsa)
- VPS30 (beclin 1): marker via orthology, IEA based on Becn1 (Rno)
- HRP1 (Hrp1p): marker via orthology, IEA based on Msi1 (Rno)
- ALD3 (aldehyde dehydrogenase (NAD(+)) ALD3): implicated via orthology, IEA based on ALDH2 (Hsa)
- CUP9 (Cup9p): marker via orthology, IEA based on Meis2 (Rno)
- ALD5 (aldehyde dehydrogenase (NAD(P)(+)) ALD5): implicated via orthology, IEA based on ALDH2 (Hsa)
- TOK1 (Tok1p): marker via orthology, IEA based on Kcnk6 (Rno)
- ABF2 (DNA-binding protein ABF2): implicated via orthology, IEA based on Hmgb1 (Rno)
- PMC1 (calcium-transporting ATPase PMC1): marker via orthology, IEA based on Atp2b2 (Rno)

Further genes annotated to more specific terms (50):
GLN1, SUI2, PTP3, CDC25, AQY1, YNR064C, NMA111, BNI4, NHP6A, FRE7, ENT2, CDC24, ENT1, SAM4, MGE1, SSE2, MRK1, FOL2, HST1, MET13, RIM11, VVS1, TOR2, MET12, OGG1,
TRE2, TDH3, SOD1, FUS3, RAD26, PKC1, VPS73, VPS70, SIR2, TOM40, MHT1, YAP1802, ZWF1, POL4, APL2, KSS1, DYN2, HMX1, CDC21, TOR1, CYS4, TDH1, TDH2, APL1, ULA1

Identifier: DOID:3454
Synonyms: anterior cerebral circulation infarction; Anterior Circulation Brain Infarction; brain infarctions; Brain Venous Infarction; brain venous infarctions; posterior circulation brain infarction
Parent terms: is a stroke; is a brain ischemia; is a cerebrovascular disease
Child terms with annotated genes: cerebral infarction (52)
